congenital disorder of glycosylation type IIr
Danio rerio, Alliance of Genome Resources disease annotations

A congenital disorder of glycosylation type II that is characterized by infantile onset of liver failure, recurrent infections due to hypogammaglobulinemia, and cutis laxa and that has material basis in hemizygous mutation in the ATP6AP2 gene on chromosome Xp11.

Identifier: DOID:0051048
Synonyms: CDG2R; CDG IIr; CDGIIR
Parent terms: is a congenital disorder of glycosylation type II; is a X-linked recessive disease
Evidence codes: IEA electronic annotation

Associated genes (1):
- atp6ap2 (ATPase H+ transporting accessory protein 2): implicated via orthology, IEA based on ATP6AP2 (Hsa)
